# Pex13

Organism: Mus musculus
Source: miEAA, miRTarBase mature

microRNAs (14):
mmu-miR-10a-5p, mmu-miR-10b-5p, mmu-miR-1192, mmu-miR-1195, mmu-miR-3082-5p, mmu-miR-3089-5p, mmu-miR-339-5p, mmu-miR-431-5p, mmu-miR-494-3p, mmu-miR-495-3p, mmu-miR-665-3p, mmu-miR-669e-5p, mmu-miR-706, mmu-miR-804
